Organism: Homo sapiens
Source: DISEASES (Jensen lab), knowledge channel; confidence from 1 to 5

Genes annotated directly (1):
- STIM1 (stromal interaction molecule 1): confidence 5, MedlinePlus

Term: Stormorken syndrome
A blood platelet disease characterized by thrombocytopathy, thrombocytopenia, mild anemia, asplenia, tubular aggregate myopathy, miosis, headache, and ichthyosis. It has material basis in heterozygous mutation in the STM1 gene on chromosome 11p15. It has an autosomal dominant inheritance pattern.
Identifier: DOID:0060354
Synonyms: thrombocytopathy, asplenia, and miosis
Parent terms: is a autosomal dominant disease; is a ichthyosis; is a blood platelet disease; is a syndrome; is a dyslexia; is a migraine; is a Miosis
